monocarboxylic acid binding
Homo sapiens, Harmonizome dataset GO Molecular Function Annotations 2023

Interacting selectively and non-covalently with a monocarboxylic acid, any organic acid containing one carboxyl (COOH) group or anion (COO-). (Gene Ontology, GO_0033293)

Link: http://amigo.geneontology.org/amigo/term/GO:0033293
Set type: molecular function
Association: gene-molecular function associations from curated gene annotations
Measurement: association by literature curation

Genes (29):
AKR1C1, AKR1C2, AKR1C3, AKR1C4, CYP26A1, CYP26B1, CYP26C1, CYP27C1, CYP2W1, LCN12, NAPEPLD, NR1H4, NR2F2, PLA2G1B, PSAP, PYGL, RARA, RXRA, SERPINA5, UGT1A10, UGT1A4, UGT1A6, UGT1A7, UGT1A8, UGT1A9,
UGT2B15, UGT2B17, UGT2B4, UGT2B7
